Organism: Mus musculus (genes given as human orthologs)
Source: Harmonizome dataset Allen Brain Atlas Adult Mouse Brain Tissue Gene Expression Profiles
Set type: tissue
Association: gene-tissue associations by differential expression of gene across tissues
Measurement: gene expression by in situ hybridization

High expression (856):
AZGP1, LGALS2, CDX4, PPA1, RNF212, IGSF23, NXPE2, OGDHL, SOX21, STARD9, TMEM252, CLMB, NDUFAF7, GRSF1, CYP7A1, LRPPRC, MRPS10, DDX52, MRPL52, CKB, PID1, PM20D1, NDUFA10, C1QBP, TBXT,
SLC16A1, NDUFA5, STIP1, UQCR10, CIAPIN1, BBS4, ENO3, RABGAP1, USP8, OR6F1, IDH3B, PPP2R2D, PLEKHM2, DEXI, WARS1, TSPAN12, CDS1, APOO, TMEM135, MIX23, TRIM7, RECQL4, DLST, VPS29, SLC10A6,
PDE12, PCOLCE2, SMG8, ANKRD34B, ATG3, YRDC, PRKDC, SRP19, NDUFA3, COPS7A, ITPKB, RHOQ, MAP3K4, DYNLT3, CPEB2, ADGRV1, LIMD1, ZNF169, RPH3A, DDX59, ATXN10, GATA1, APOL2, KLRD1, FAIM2,
CPLX1, TTC33, DDX49, NAP1L4, DMGDH, GAN, PRMT9, PARG, TRPM7, SHLD1, SUSD1, RAB33B, ATP5PO, GGA3, IFNLR1, TET2, MOB2, RPS17, NARS1, ODR4, TCAIM, OGDH, VDAC1, KCNH2, NDUFAF5,
CCDC174, IVD, FYTTD1, IGFBP2, COQ6, ITSN1, RABEP1, KRT73, SQSTM1, SALL4, CEP85, PAIP1, LRRC3C, BBOF1, TYMP, SCARF2, PGK1, NANOS3, PSTK, ZNF106, FBXO7, OSGIN2, DGLUCY, MPC2, SARS1,
ATP13A2, CENPC, MAP1LC3B, CCDC51, PRDM11, MAP2K7, KIFC3, CD69, AUH, NT5C3B, KYAT3, CHCHD10, PLEKHN1, WNT6, TTR, PPP1CB, PRMT3, LRRC71, DHX37, BOD1L1, NIPA1, TTC39B, RASSF4, MRS2, NIPA2,
SCO1, KLHL9, CA5A, FBXO40, FANCM, RHOV, PYROXD2, TSPYL4, GLS2, SUCNR1, ZNF326, TBX15, ESRRG, ADPRH, HADHB, TRNP1, FKBP2, ZNHIT2, ARSK, DDX1, PFKFB3, USP34, ELOVL5, MAP3K9, TEDC1,
PTRHD1, CLSTN2, GLRX3, POM121L2, FAM81B, NAGLU, RNASEH1, ZNF329, IFITM5, ING5, UHMK1, AQP1, MRPL34, LAMTOR2, EIF4E2, RNF152, KL, PLEKHH2, DDX47, TMX2, RGP1, MRPS7, DMXL1, KATNIP, RIT2,
SH2D1B, DTNBP1, ERCC5, CS, BICD2, HPS3, HAGHL, PIF1, SAR1B, SLC25A39, PIK3CB, CLN8, CLGN, FUT9, LRRC27, CCDC43, QRSL1, MFN2, EMB, TTLL7, ARHGEF11, KDM5D, LRRCC1, GPATCH11, PSMB9,
DTX3L, AQP11, PHKG2, EIF2AK1, TMEM151B, ACY3, SPATA33, TMEM207, CDR2L, SLC4A8, FOXR1, FAM216A, SCML4, RASEF, GPX2, DBX1, NICN1, TUBB1, TMEM250, HPDL, PGP, GLB1L3, MOB4, MRPS6, PIGQ,
INMT, COX5A, PDHB, ISCU, OSTN, VEGFD, FAM135A, HERPUD1, PNPO, RLIM, SHARPIN, PABPC1L, SLC34A2, LOXL2, TLR8, BICD1, FCHSD1, STAB2, PSMF1, HIGD2A, FRMD5, LVRN, PANX2, CYCS, TMEM61,
CAND1, TRMT2B, MTRF1L, TTC23L, ECM1, FBXL15, MUL1, ZNF398, TRMT1L, LLGL1, MVB12A, PRKAR2A, CHCHD7, GSPT1, ARHGAP15, ERAL1, DOCK11, PLCL1, RIDA, FGF18, OSBPL7, IL7R, EBAG9, NOM1, C16orf86,
PITRM1, AHCYL2, ATG2A, TTC9C, EIF4E, VPS41, NTAQ1, FOXO4, LETM1, SMC1A, DHPS, ADPRM, PATJ, FNDC5, MRPL37, SMG6, BLTP3A, BLOC1S5, GPX4, PCDHB1, ATAD2B, TBC1D15, FAM91A1, BAP1, SMAD1,
TMC5, MPC1, CNST, AEN, SH2D3C, MRPL13, KRT34, SPAG9, ATP5F1C, MRM1, PAK4, TMEM208, SLC36A1, CABLES2, SH3BGRL2, EXOSC1, DNAJA2, C19orf53, LRRC59, DNAJB14, COG7, CDKL1, USP20, ANKRD26, HSPA4L,
COQ5, ODF1, ZBTB4, TRIM72, ACP1, NECAP1, CLUH, GPBP1L1, ACAD9, RNF157, MON1A, SAT2, ELAVL2, DNAJC9, EIF5B, PSMC1, CEP43, GAS6, PC, DCUN1D1, SLC25A3, PAPSS1, RALGPS1, MRPL18, PGS1,
IKBKG, RIC3, POLR2J, RRAGA, PIKFYVE, PPHLN1, MS4A5, DGUOK, MISO1, OVCH2, TAS2R60, CHPF, PSMD5, GOT2, UNC5A, OPA1, MSGN1, SUSD3, POFUT2, ARL6IP6, ZNF692, DVL3, SLC24A5, MAP1LC3A, RTRAF,
SPDL1, RP1, NDC1, NDUFA2, IGHMBP2, NDUFB2, SCN1A, REEP1, YIF1B, PDZD8, ACAD11, DHRS13, SLC31A1, TDP2, MECR, ATAD3A, GPAT4, CTNNA1, UBE2R2, ATP5MF-PTCD1, BRI3, CENPN, SNX14, RBPJ, GOT1,
DMAC2, MRPL20, CORO6, CFLAR, MTHFD1, KIAA1614, NDUFB10, MROH1, GIMAP1-GIMAP5, COL16A1, SS18L2, AMIGO1, LDHD, SYMPK, BAG5, TNS1, DDX21, DEPDC5, POLDIP3, MIF, SLC39A13, SLC25A33, NAT10, DACH1, PANK4,
SLC10A3, LRBA, NDUFS1, IPO4, SEC23A, PGAP6, RXFP4, MAVS, PIGT, TMEM106A, ADAMTSL2, AK3, FANCA, KCNJ1, TRAPPC4, EEF1E1, KLHDC2, FXYD4, KCNQ2, INHBA, MYH10, ELOVL7, SOSTDC1, DNMT3B, PCNX3,
IBTK, NPM3, PDCL3, TPT1, HYKK, LSP1, MDH1, DRC7, DCUN1D5, DRC2, SCN4A, SHCBP1L, NDUFS8, ING1, WWP1, PMEPA1, FUNDC1, RABAC1, ITPKC, SRP68, KLHL11, KCNA7, RUNX3, RAP1GAP2, USP33,
HDHD2, MMEL1, MKRN2OS, NIT1, MRPL3, DHX36, ARMCX6, DNAJA3, UBQLN4, C6orf118, SFXN4, SF3B2, UBA3, ZUP1, NSRP1, TLR5, ACAT2, GLRA4, PRKAR1A, BCL2L14, SNX27, RAB3A, TOMM22, PHOX2A, MGRN1,
SCN8A, C1orf146, WASF3, RND2, KLK14, FSIP2, USP5, SALL1, STRA6, FBXO33, NT5C1A, STOX2, ADGRE1, TYK2, RNF128, CDV3, TTN, ABHD2, NUAK2, DIPK1B, PVALB, GREB1L, LRRC10B, ALDH5A1, LDAH,
WDR7, NEK9, RNF145, RPP30, TRPV6, RNF34, ATP5F1D, SRM, TCHHL1, RABGEF1, ZDHHC3, STAU2, CHCHD2, CSDE1, CDAN1, THOC7, MCCC2, ANGPTL6, SLC35D2, ALG1, CTSB, ATG14, TSTD1, HAS3, ATXN2,
KIAA2013, ALKBH6, ZBTB40, HECTD1, DIP2C, MRE11, ST8SIA1, NPC1, BCKDHB, CNTFR, HELQ, CLIC3, SLC24A2, DCUN1D3, PIP5KL1, HCCS, GTPBP3, KCNA3, SELENOO, BRI3BP, EPHB2, UQCRHL, OR6B1, DCAF11, PEX16,
PHF1, GDAP1L1, FNDC4, MARK1, PPTC7, SLC9D1, MRPL46, RNF19A, DNPEP, MSANTD3, DSTYK, BATF, ACBD5, ATP5MG, ZNF597, GANC, FGF16, CIMIP2B, FDX1, SUDS3, LRRC72, RIMKLA, PABIR1, DCT, BLTP3B,
PALS1, TMEM41B, NDUFV1, ASAH2, PRR32, UROD, NKIRAS1, LMNTD2, NKPD1, ZBTB25, FXYD1, GADD45GIP1, JAK3, TCIRG1, AOPEP, COX4I1, VSIG10, C12orf56, PRDX5, TSFM, OTC, ARID3A, RINL, TAF11, YPEL4,
KLHL29, MYH14, RNF141, HMBOX1, DYNLT2B, METTL15, GTF3C6, BRD7, NAA15, NRBP1, PYROXD1, UMODL1, SRXN1, CGNL1, TMCO6, SENP5, FOXJ3, SNUPN, TIGAR, CBY3, ANAPC2, KCNG4, TCN2, PPIB, ACO2,
ESRRB, SLC44A1, HEATR3, CLEC4F, P3H2, RAB11A, NDUFB5, ABRAXAS2, PAFAH1B3, NABP1, TM4SF1, EIF3J, EXOC3L1, PJVK, SLC35B3, KRT32, HIRA, ZCRB1, ABCB7, MSH2, NDUFB8, ZNF397, SELENOS, MED30, HHATL,
ALG10, EMC4, MKNK2, NOXRED1, AKAP12, METTL3, CC2D1B, TCAF2, CKLF, SVOPL, CAB39L, STEAP2, CCT3, TRAPPC8, CLDN1, SMCO2, FOLR1, PIGX, ANKS1A, C1orf74, CYSLTR1, S1PR4, CSTF1, CASP14, SDSL,
LIMK2, KRT222, LAMTOR3, NPLOC4, SIAH2, ORC4, CDC5L, SIGLEC8, TONSL, SLC37A4, SLC60A2, CNOT2, SULF1, SUCLG1, ILRUN, CLDN2, SUCLA2, TDRP, ESF1, SLBP, C11orf97, DNAAF6, TAMM41, ABCF2, GPR143,
PLEKHG3, AGPAT3, BABAM1, ABHD12, AQP5, SDHB, KLC4, NDUFA8, ST3GAL1, KLF1, TIMM23, PPCDC, MIGA1, POLD4, MEN1, GALNT12, DNAJC1, CLK3, UQCR11, BPNT1, NDUFAB1, AIP, KLHDC8A, COX7B, RRAGC,
TAF4, LIMS1, ARL14EP, SCAPER, ATP5MK, CCNH, GFI1, ARHGEF37, VWCE, MYL1, ALDH2, SERPINE1, ZBTB49, MAPRE3, TECRL, RCOR2, MRPL51, NME2, ZNF274, STX8, CXCR6, IMPA1, CHPF2, SPICE1, PPP2R2A,
PBXIP1, CSRP2, TMEM184C, TTC21A, KCND1, MTMR7, TRAK1, DDX60, SDHD, NAPB, PACRG, RPS27A, IL1A, CABP7, GTPBP10, LRRC14, NDUFA1, ANKRD35, C6orf47, PEX6, GLRB, CCDC169-SOHLH2, SPARCL1, ANGPT4, RNF4,
USP44, TMA7, ZCCHC2, BRS3, OCIAD1, DENR, RWDD1, TCHP, C8G, ING3, METAP1, NFE2L1, TMEM186, BRF2, KIF2B, EIF5A2, SCRN2, HDAC3, COPRS, HMOX1, TUBGCP6, LRP8, TICRR, PSME3, ACYP2,
MORF4L1, SH3GL1, TYSND1, BCL6B, CDR2, TOP3B

Low expression (586):
PCDHGA12, MCM3, SLC16A11, ACSF3, KLK12, KRI1, SMC4, TSPAN14, RYR1, ARPP21, PDE6A, UCMA, VSIR, CNGA1, KCNQ5, MISP, UHRF1, SELL, LLGL2, NATD1, SLC38A11, TNRC18, MID1IP1, RNPC3, SGCZ,
CALB1, MYADM, JPH4, PROC, RPAP2, IFT57, DHFR, RIMS3, DAB1, POLR3H, TMEM144, SSH2, RAD54B, PGLS, ZFP36L1, P3H3, CDK19, NME3, AMACR, ZMAT5, BRINP1, RAD51AP1, INPP1, ARG1, POLR2C,
KLHL3, PLPPR5, AP5M1, PLB1, RSPO3, MCPH1, DPF1, FHIT, THAP1, ETS2, SMPD3, UBXN2A, ARF3, GSC, CUL2, GDF2, UNK, SECISBP2L, FERMT1, RIMS2, FOXD4, BNIP2, SUSD5, BNC1, EPN2,
KCNB1, KIAA1328, L3MBTL3, EEPD1, RASSF1, RNASE12, ZFPM2, FLI1, FBP2, IFIT1B, LSM6, SECTM1, E2F2, CDKN1B, RAB5C, ADA, MUC15, C1QTNF9B, LIPG, SHANK3, PQBP1, ZEB2, CCN3, GRPR, KCNJ6,
ANKS4B, CBLC, GNMT, MYBPH, SLC49A4, ILKAP, MARCKSL1, LXN, IGSF8, KLHL10, TLE3, CINP, CDCA3, HOXC12, SLC9A9, PODNL1, DOK3, TRPM1, RNF144B, LAP3, EPCAM, HDDC3, MYH4, SLCO2A1, TMEM91,
C3AR1, CYB5B, SQOR, MANSC1, COL22A1, NOP16, DGKK, FGG, ARX, CD3D, PLEKHG5, LPAR4, THAP2, CYRIA, GLOD4, VASH1, SLA2, NCAPH, TMEM213, ALX1, IPO13, ENOX1, RELN, GLG1, CDKL5,
RFLNB, PSMA8, UBE2C, ILK, PCDH17, SPATA2L, LRRC25, NUPR1, CD86, RORB, ITM2B, RCC1, DLGAP1, NEIL3, SLC6A6, VSIG10L, PLA2G2F, LHX2, DYRK1B, EMC2, OR8H1, MYOZ1, LITAF, SLC1A2, RCAN1,
CRACDL, OSR2, FIGLA, EXD1, APPBP2, PNMT, SLC13A5, IL34, SLC17A4, SERPINA1, CAMK2A, CD38, XRCC2, MANSC4, XPO1, HGD, MOGAT2, HOXB4, TGFB1I1, PPWD1, GALNT5, CD300E, ESM1, ZPR1, ERG,
FGF4, DBX2, AADAT, CBR3, MOV10, CALHM5, MPO, LMBR1, UGT1A3, HIGD1C, SIX3, UQCRQ, SLC31A2, TTC8, SMTNL2, GRK5, HEXB, P2RY12, IL18R1, DNAJC17, CD37, ARG2, GBP5, H2AC15, ZSCAN20,
S100G, SOX8, ARHGEF26, PPP1R9B, BRD3, PARD6B, STMN4, MPZL1, SAP130, MTERF4, RSBN1, CD5, ARHGAP17, SPINK1, OPLAH, EHD2, GRIK1, ARHGAP1, SMPD4, DERA, FAM241B, PRKAR2B, GOLGA7, CA4, SP3,
LOXL4, TMCC3, SAXO1, REG3G, SHTN1, TMC8, GABRB1, MARVELD1, GAP43, MYO1G, NECAP2, RAMP1, CRADD, CD180, BPIFB3, USF1, ANKRD34A, LIX1, TREM1, HIP1, CYP21A2, NME4, CPA4, FOS, RHBDL3,
ZSWIM1, RBPJL, METAP2, SORCS3, DUSP6, USP28, RBM19, DGKG, EFNA5, GLIPR1L2, ANKS1B, ACO1, SEC63, WNT9A, HIVEP2, CCDC27, BDNF, COL25A1, DHCR7, SPIB, OCIAD2, ACTL9, SNX24, UVRAG, CRLS1,
PTPN2, LSM11, ADGRF2P, NCOR1, CHST9, SSH3, PCSK1, KIF4A, SERPINB13, PELI1, RARS2, SERPINA10, EFHB, E2F1, CCDC59, NXNL1, TRHDE, DCAF12L2, TRPS1, RPS19, GABRP, LRATD1, MICAL1, ETV4, PES1,
SGIP1, GPRIN1, EIF3M, AP3D1, HSPA12B, MMP21, TM7SF3, TMEM248, EFCAB6, DNASE1, SERGEF, KRT14, SEMA3F, ESYT2, KCNK16, LAMC1, ZNF496, NADK, NPY, XIRP2, CRY2, MBL2, PTDSS2, MXD4, STC1,
DSG1, GRIN2B, EXOC3L4, CNOT3, PDE1A, ROR2, AQP3, DPY19L3, POU5F1, RABL2A, MRTFB, GALNT15, KLK9, PTPN4, CBX2, NFE2, AUP1, PDLIM7, ANKRD13C, KCNMB4, KCNH5, SSTR4, ABHD12B, MYOD1, NEUROD4,
SLC68A1, CACNA1G, NABP2, RBL1, TOMM6, RP1L1, RAD51D, GSTA3, DNTTIP1, DAGLA, NOS2, CA3, CCN4, HACD2, CLPS, OR2T8, CYP26A1, CYP1A1, ZNF22, TXNDC9, PTPDC1, RRH, KRAS, SSTR1, ZDHHC6,
CYBA, NAA35, MLF2, SERPINI2, GIN1, CDC20, MAP2K1, TENT5D, CELF3, TENM4, PCDHA2, RPS6KB1, CHRM1, SMARCC1, PCDH18, FAIM, PDE4B, CD300LB, RNF8, GAB3, RASL10A, PRSS23, NHLH1, KCNJ2, HTR1A,
KDM4B, PLD4, SELPLG, TRAFD1, OR13A1, OBI1, PRRG3, CYB561D1, SYPL2, CEP95, CPSF7, NFIX, SLC17A9, SLC8A1, APBB1IP, PKDREJ, ZNF608, ETV5, XRN2, CASP4, IER3IP1, TMEM97, KCNV2, PIP5K1A, VEZF1,
MPP3, CCL28, CCL2, SPINT1, DUSP10, TMEM174, CACNA1E, EVA1C, CYBB, HRAS, BHLHA15, GATA2, FHL5, GABRA4, SOX2, AGER, MOS, SLC35A1, PER1, QPCTL, RLN1, ZNF865, RUNDC1, CSNK2A1, GPR17,
SERP2, LHFPL2, DSCAML1, GALC, EID1, CD300C, UBAP2, STK32C, ILF2, IL2RB, CYP46A1, CDHR2, NOL3, RBM39, TAOK1, GRHL1, CIAO3, SLFN5, KPTN, PIWIL1, KAT2A, COMMD7, MPP2, SNRNP70, GPR153,
GJB2, MTPN, PLAC1, ARHGAP19, NTM, PRMT2IP, LOC102288414, PAPOLG, HSPA1L, SKA2, ARHGAP28, RHEBL1, EID2B, NR3C1, LINGO1, EIF4EBP2, DTX4, BCL11B, ABL1, MTMR9, DCTPP1, RFC3, NEMP1, AADAC, NARS2,
KCTD4, CLDN7, FOXH1, FRAT1, HS1BP3, MPZL2, SIRPA, POLR1H, DNTT, SAP18, VTI1B, ZMYND11, LTF, STAT5B, FGD2, TBC1D16, GLOD5, TMEM196, WASHC1, HARS2, DCLRE1B, RPL11, FNDC9, RELL1, KMT2C,
MYBPC2, FSCN1, CARD11, MRNIP, SSR3, CXCL13, PACRGL, CCN5, KDM6A, ZNF786, ADH4, TTLL3, MCEMP1, HEPACAM, CNPY4, EXTL3, MMP17, GCH1, NAT8B, TBR1, TOP2A, PNLIPRP2, RALGDS, METTL8, RAPGEF6,
CREB5, PNPLA1, FAM53A, NEURL1, NFU1, ISX, NUMBL, ARL14, MYLIP, OR9A2, OR4K2

Set: r3 part of parvicellular medial vestibular nucleus
